Transcription factor: JUND (JunD proto-oncogene, AP-1 transcription factor subunit)
Species: Homo sapiens
Database: ChEA3 tissue library, skin
Content: genes co-expressed with the factor in samples of this tissue

Co-expressed genes (300):
IRF2BPL, ELL, RHOB, SIPA1L3, FOSL2, CTNNBIP1, POU3F1, METRNL, MIR1199, DUSP1, FOXQ1, JUNB, EPPK1, ZFP36, CSRNP1, MIDN, TFAP2A, ADRB2, DOK4, PROM2, IER2, TUSC1, AQP3, NR4A1, BCL6,
EGR3, CEBPB, TOB2, DEFB1, PIM3, SH3BP2, LDLRAD3, KLK1, KLF4, KLF11, ZBTB4, SIK1, NECTIN4, ZBTB7A, AC025335.1, DLG5, GABARAPL2, GATA3, CD1A, NRARP, R3HDM2, CH507-42P11.8, SLC22A3, ZBTB43, XG,
TUFT1, ID4, TRIM35, TFAP2C, SP8, GLTP, CD9, RAB3D, SPPL3, RAB40B, SIAH1, MTND2P28, MKRN1, BPIFC, OTUD1, MAFB, FBRSL1, BMP7, SAP30L, ENDOU, CHPT1, KRT77, C11orf71, IRX3, SACK1C,
LAPTM4A, APCDD1, SLC25A25, TMEM127, HAS1, GAL3ST4, DUSP8, YTHDF1, RALA, JUN, AC005251.3, RABL2A, SPRY1, ANO1, RETREG2, FOSB, AC079753.5, HSPA2, STK24, CLDN8, DUSP2, MYB, TINCR, CCL14, MT-ND2,
TGFBR3, ZBTB18, SRRM1, RAI2, NPTN, PPP1R14C, CMIP, BAG1, CIRBP, SLC22A5, LRATD1, CREBBP, CPEB2, GJA1, BTC, CLDN23, ELMOD1, CEBPD, CH507-9B2.9, RABL2B, AC002310.17, RPL41P2, AC090498.1, GCH1, HECA,
CHMP1B, THBD, FZD10, ZNF273, TET3, TRIM8, RP11-569G9.7, TBC1D17, KLF2, SP6, CLEC2A, NPY1R, UBE4B, GAS1, TNFRSF13C, CCDC85B, RP11-493E3.1, MYLK4, LCE5A, STX11, PEX11B, MAF, CIR1P3, AXIN2, RAB6A,
TLNRD1, MAP1LC3A, RP11-561N12.6, HEXIM1, CCL15-CCL14, PER1, CD1E, NCCRP1, NHLH2, IQANK1, NMNAT3, ADAT3, BCL11B, SRSF2, YPEL3, EFS, TTC22, SLC49A4, HAL, TRAPPC5, FAM153B, PARD6G, C2CD2L, PRSS16, FRMD8,
EIF5P2, SULT1E1, PNPLA2, ARHGAP23, AADACL2, LENG9, HOXA7, UVSSA, HNRNPA0, EGR2, EPN1, PER2, IL20RA, SASH1, SMIM14, TNFRSF19, MPZL3, RAB14, GLCCI1, SRSF8, PDCD4, MBD6, IRS2, ARHGEF35, C5orf46,
C1orf210, SCAMP4, MTMR11, YTHDC1, TPRG1, BTG2, WBP1L, SLC15A1, YTHDF2, GIPC2, PREPL, FAM153A, BTBD16, RERGL, FAM43A, TANC1, LRRC75A, PSMD5, RAB6D, PABPN1, MEAF6, PCMTD1, ZFAND6, SNIP1, ACADL,
SNX21, CLCN3, OTC, MEF2D, MTND5P26, ZNF706, MANSC1, CA13, ULK1, KIF13A, DAPL1, GTF2IP1, NOP53, GOLPH3, KRT10-AS1, RPL38, PPP6C, MMP24OS, CNTD1, PIK3C2B, SLC28A3, H2AJ, SORD2P, OTUD7A, CHP2,
RP1-278E11.3, HS3ST6, C11orf96, SLC19A2, PANK1, RXRA, POLR2M, RP1-107N3.2, PCYT1A, NR1D1, RP11-478B9.2, RP11-10F11.3, CPEB3, CARS1P1, LRRC47, CSTA, L3MBTL4, RP11-375N15.1, NEBL, MT-ND3, MNT, RPL23, KMT2E, ZNF548, AC138647.1,
CEBPA, CTD-2287O16.1, XK, PCDHB4, CNPPD1, WFDC5, HNRNPH3P1, GLTPD2, VN1R11P, RNF149, AP000889.2, YPEL2, CDC42EP4, SMPDL3A, IL17RC, PPP1R2, ITPKC, FLCN, TRA2A, CDC37L1, KLRF2, RP1-60G11.1, GAN, CYP26B1, IRX5
